Organism: Saccharomyces cerevisiae S288C
Source: Saccharomyces Genome Database phenotype annotations (part 8 of 9)

Genes whose perturbation gives this phenotype, continued:
- PAM1: null, systematic mutation set, small defect in vacuolar fragmentation PMID:23383298
- IAT4: null, systematic mutation set, small defect in vacuolar fragmentation PMID:23383298
- YKL202W: null, systematic mutation set, small defect in vacuolar fragmentation PMID:23383298
- LEM3: null, systematic mutation set, small defect in vacuolar fragmentation PMID:23383298
- CAT2: null, systematic mutation set, small defect in vacuolar fragmentation PMID:23383298
- MAL32: null, systematic mutation set, small defect in vacuolar fragmentation PMID:23383298
- UBC11: null, systematic mutation set, small defect in vacuolar fragmentation PMID:23383298
- TLD1 (triglyceride-associated lipolysis regulator TLD1): null, systematic mutation set, small defect in vacuolar fragmentation PMID:23383298
- PDR16: null, systematic mutation set, small defect in vacuolar fragmentation PMID:23383298
- GAS3: null, systematic mutation set, small defect in vacuolar fragmentation PMID:23383298
- FKH1: null, systematic mutation set, small defect in vacuolar fragmentation PMID:23383298
- SLP1 (Slp1p): null, systematic mutation set, small defect in vacuolar fragmentation PMID:23383298
- EMC6: null, systematic mutation set, small defect in vacuolar fragmentation PMID:23383298
- GYP8: null, systematic mutation set, small defect in vacuolar fragmentation PMID:23383298
- TMA16: null, systematic mutation set, small defect in vacuolar fragmentation PMID:23383298
- LAP2: null, systematic mutation set, small defect in vacuolar fragmentation PMID:23383298
- SKY1 (serine/threonine protein kinase SKY1): null, systematic mutation set, small defect in vacuolar fragmentation PMID:23383298
- RTR1: null, systematic mutation set, small defect in vacuolar fragmentation PMID:23383298
- YHR131C: null, systematic mutation set, small defect in vacuolar fragmentation PMID:23383298
- PPA2: null, systematic mutation set, small defect in vacuolar fragmentation PMID:23383298
- YPT35: null, systematic mutation set, small defect in vacuolar fragmentation PMID:23383298
- TPO2: null, systematic mutation set, small defect in vacuolar fragmentation PMID:23383298
- RPS23A: null, systematic mutation set, small defect in vacuolar fragmentation PMID:23383298
- ALT2: null, systematic mutation set, small defect in vacuolar fragmentation PMID:23383298
- MFA1: null, systematic mutation set, small defect in vacuolar fragmentation PMID:23383298
- HFD1: null, systematic mutation set, small defect in vacuolar fragmentation PMID:23383298
- MDM38: null, systematic mutation set, small defect in vacuolar fragmentation PMID:23383298
- ARF3: null, systematic mutation set, small defect in vacuolar fragmentation PMID:23383298
- SNX4: null, systematic mutation set, small defect in vacuolar fragmentation PMID:23383298
- ACO1: null, systematic mutation set, small defect in vacuolar fragmentation PMID:23383298
- YOR008C-A: null, systematic mutation set, small defect in vacuolar fragmentation PMID:23383298
- CTK2: null, systematic mutation set, small defect in vacuolar fragmentation PMID:23383298
- RPS29B: null, systematic mutation set, small defect in vacuolar fragmentation PMID:23383298
- SPO16: null, systematic mutation set, small defect in vacuolar fragmentation PMID:23383298
- YCR001W: null, systematic mutation set, small defect in vacuolar fragmentation PMID:23383298
- CBR1: null, systematic mutation set, small defect in vacuolar fragmentation PMID:23383298
- BFR1: null, systematic mutation set, small defect in vacuolar fragmentation PMID:23383298
- AYT1: null, systematic mutation set, small defect in vacuolar fragmentation PMID:23383298
- PRM3: null, systematic mutation set, small defect in vacuolar fragmentation PMID:23383298
- YJL152W: null, systematic mutation set, small defect in vacuolar fragmentation PMID:23383298
- RTT102: null, systematic mutation set, small defect in vacuolar fragmentation PMID:23383298
- DIC1: null, systematic mutation set, strong defect in vacuolar fragmentation PMID:23383298
- RPO41: null, systematic mutation set, strong defect in vacuolar fragmentation PMID:23383298
- YLR294C: null, systematic mutation set, small defect in vacuolar fragmentation PMID:23383298
- MDH1: null, systematic mutation set, small defect in vacuolar fragmentation PMID:23383298
- FMC1: null, systematic mutation set, small defect in vacuolar fragmentation PMID:23383298
- GOT1: null, systematic mutation set, small defect in vacuolar fragmentation PMID:23383298
- YMR317W: null, systematic mutation set, small defect in vacuolar fragmentation PMID:23383298
- ROD1: null, systematic mutation set, small defect in vacuolar fragmentation PMID:23383298
- DMO2: null, systematic mutation set, small defect in vacuolar fragmentation PMID:23383298
- DDR48: null, systematic mutation set, small defect in vacuolar fragmentation PMID:23383298
- ZNF1: null, systematic mutation set, small defect in vacuolar fragmentation PMID:23383298
- MYO3 (myosin 3): null, systematic mutation set, small defect in vacuolar fragmentation PMID:23383298
- FOX2: null, systematic mutation set, small defect in vacuolar fragmentation PMID:23383298
- ORM1: null, systematic mutation set, small defect in vacuolar fragmentation PMID:23383298
- NMD2: null, systematic mutation set, small defect in vacuolar fragmentation PMID:23383298
- PIG2: null, systematic mutation set, small defect in vacuolar fragmentation PMID:23383298
- REV3: null, systematic mutation set, small defect in vacuolar fragmentation PMID:23383298
- YGR079W: null, systematic mutation set, small defect in vacuolar fragmentation PMID:23383298
- OTU1: null, systematic mutation set, small defect in vacuolar fragmentation PMID:23383298
- ASN1: null, systematic mutation set, small defect in vacuolar fragmentation PMID:23383298
- NVJ2: null, systematic mutation set, small defect in vacuolar fragmentation PMID:23383298
- LYS20: null, systematic mutation set, small defect in vacuolar fragmentation PMID:23383298
- TPP1: null, systematic mutation set, small defect in vacuolar fragmentation PMID:23383298
- MRM2: null, systematic mutation set, small defect in vacuolar fragmentation PMID:23383298
- SKO1: null, systematic mutation set, small defect in vacuolar fragmentation PMID:23383298
- MIP6: null, systematic mutation set, moderate defect in vacuolar fragmentation PMID:23383298
- TDH1: null, systematic mutation set, small defect in vacuolar fragmentation PMID:23383298
- PEX35: null, systematic mutation set, small defect in vacuolar fragmentation PMID:23383298
- YER068C-A: null, systematic mutation set, small defect in vacuolar fragmentation PMID:23383298
- NGK1: null, systematic mutation set, small defect in vacuolar fragmentation PMID:23383298
- NUP53: null, systematic mutation set, small defect in vacuolar fragmentation PMID:23383298
- MGM1: null, systematic mutation set, small defect in vacuolar fragmentation PMID:23383298
- HCH1 (Hch1p): null, systematic mutation set, small defect in vacuolar fragmentation PMID:23383298
- CHL4: null, systematic mutation set, small defect in vacuolar fragmentation PMID:23383298
- RTC2: null, systematic mutation set, small defect in vacuolar fragmentation PMID:23383298
- ERV14: null, systematic mutation set, small defect in vacuolar fragmentation PMID:23383298
- YDR133C: null, systematic mutation set, small defect in vacuolar fragmentation PMID:23383298
- JID1: null, systematic mutation set, small defect in vacuolar fragmentation PMID:23383298
- LOT6: null, systematic mutation set, small defect in vacuolar fragmentation PMID:23383298
- PUS9: null, systematic mutation set, small defect in vacuolar fragmentation PMID:23383298
- TAH1: null, systematic mutation set, small defect in vacuolar fragmentation PMID:23383298
- ECM27: null, systematic mutation set, small defect in vacuolar fragmentation PMID:23383298
- YGL088W: null, systematic mutation set, small defect in vacuolar fragmentation PMID:23383298
- YSP3: null, systematic mutation set, small defect in vacuolar fragmentation PMID:23383298
- DAP1: null, systematic mutation set, small defect in vacuolar fragmentation PMID:23383298
- MRK1: null, systematic mutation set, small defect in vacuolar fragmentation PMID:23383298
- CBS2: null, systematic mutation set, small defect in vacuolar fragmentation PMID:23383298
- YNL120C: null, systematic mutation set, small defect in vacuolar fragmentation PMID:23383298
- IES3 (Ies3p): null, systematic mutation set, moderate defect in vacuolar fragmentation PMID:23383298
- SHU1: null, systematic mutation set, small defect in vacuolar fragmentation PMID:23383298
- RPS7A: null, systematic mutation set, very strong defect in vacuolar fragmentation PMID:23383298
- TOS2: null, systematic mutation set, small defect in vacuolar fragmentation PMID:23383298
- EHD3 (mitochondrial 37S ribosomal protein mS47 EHD3): null, systematic mutation set, small defect in vacuolar fragmentation PMID:23383298
- VAM7: null, systematic mutation set, small defect in vacuolar fragmentation PMID:23383298
- YGR290W: null, systematic mutation set, small defect in vacuolar fragmentation PMID:23383298
- YPS3 (aspartyl protease): null, systematic mutation set, small defect in vacuolar fragmentation PMID:23383298
- ZAP1: null, systematic mutation set, small defect in vacuolar fragmentation PMID:23383298
- OYE2: null, systematic mutation set, small defect in vacuolar fragmentation PMID:23383298
- BNR1: null, systematic mutation set, small defect in vacuolar fragmentation PMID:23383298
- RRF1: null, systematic mutation set, small defect in vacuolar fragmentation PMID:23383298
- POP2 (CCR4-NOT core DEDD family RNase subunit POP2): null, systematic mutation set, moderate defect in vacuolar fragmentation PMID:23383298
- LHS1: null, systematic mutation set, small defect in vacuolar fragmentation PMID:23383298
- YDL177C: null, systematic mutation set, small defect in vacuolar fragmentation PMID:23383298
- RGM1: null, systematic mutation set, small defect in vacuolar fragmentation PMID:23383298
- NCE101: null, systematic mutation set, small defect in vacuolar fragmentation PMID:23383298
- FRE6 (putative ferric-chelate reductase): null, systematic mutation set, small defect in vacuolar fragmentation PMID:23383298
- SLC1 (1-acylglycerol-3-phosphate O-acyltransferase SLC1): null, systematic mutation set, small defect in vacuolar fragmentation PMID:23383298
- TMA108: null, systematic mutation set, small defect in vacuolar fragmentation PMID:23383298
- KEX2: null, systematic mutation set, small defect in vacuolar fragmentation PMID:23383298
- MRPL32: null, systematic mutation set, small defect in vacuolar fragmentation PMID:23383298
- DSK2: null, systematic mutation set, small defect in vacuolar fragmentation PMID:23383298
- BCK1 (mitogen-activated protein kinase kinase kinase BCK1): null, systematic mutation set, small defect in vacuolar fragmentation PMID:23383298
- NGG1: null, systematic mutation set, small defect in vacuolar fragmentation PMID:23383298
- COS12: null, systematic mutation set, small defect in vacuolar fragmentation PMID:23383298
- DDE1: null, systematic mutation set, small defect in vacuolar fragmentation PMID:23383298
- MDM36: null, systematic mutation set, small defect in vacuolar fragmentation PMID:23383298
- QCR8: null, systematic mutation set, small defect in vacuolar fragmentation PMID:23383298
- NKP2: null, systematic mutation set, moderate defect in vacuolar fragmentation PMID:23383298
- GCY1: null, systematic mutation set, small defect in vacuolar fragmentation PMID:23383298
- UPC2: null, systematic mutation set, small defect in vacuolar fragmentation PMID:23383298
- GGA2: null, systematic mutation set, strong defect in vacuolar fragmentation PMID:23383298
- EAF1: null, systematic mutation set, small defect in vacuolar fragmentation PMID:23383298
- AVT7: null, systematic mutation set, small defect in vacuolar fragmentation PMID:23383298
- YGR182C: null, systematic mutation set, small defect in vacuolar fragmentation PMID:23383298
- YPT7: null, systematic mutation set, strong defect in vacuolar fragmentation PMID:23383298
- VFA1: null, systematic mutation set, small defect in vacuolar fragmentation PMID:23383298
- HOT1: null, systematic mutation set, small defect in vacuolar fragmentation PMID:23383298
- PET494: null, systematic mutation set, small defect in vacuolar fragmentation PMID:23383298
- PRY2: null, systematic mutation set, small defect in vacuolar fragmentation PMID:23383298
- RPS24A: null, systematic mutation set, strong defect in vacuolar fragmentation PMID:23383298
- YJR038C: null, systematic mutation set, small defect in vacuolar fragmentation PMID:23383298
- RFS1 (flavodoxin-like fold family protein): null, systematic mutation set, small defect in vacuolar fragmentation PMID:23383298
- SPG3: null, systematic mutation set, small defect in vacuolar fragmentation PMID:23383298
- NNF2: null, systematic mutation set, small defect in vacuolar fragmentation PMID:23383298
- MPC54: null, systematic mutation set, small defect in vacuolar fragmentation PMID:23383298
- MID2: null, systematic mutation set, small defect in vacuolar fragmentation PMID:23383298
- YRR1: null, systematic mutation set, small defect in vacuolar fragmentation PMID:23383298
- UPA1: null, systematic mutation set, small defect in vacuolar fragmentation PMID:23383298
- MAD2: null, systematic mutation set, small defect in vacuolar fragmentation PMID:23383298
- KGD4: null, systematic mutation set, small defect in vacuolar fragmentation PMID:23383298
- CRG1: null, systematic mutation set, small defect in vacuolar fragmentation PMID:23383298
- BCH2: null, systematic mutation set, small defect in vacuolar fragmentation PMID:23383298
- UPS2: null, systematic mutation set, small defect in vacuolar fragmentation PMID:23383298
- KEX1 (serine-type carboxypeptidase): null, systematic mutation set, small defect in vacuolar fragmentation PMID:23383298
- RTC1: null, systematic mutation set, small defect in vacuolar fragmentation PMID:23383298
- SPO12 (Spo12p): null, systematic mutation set, moderate defect in vacuolar fragmentation PMID:23383298
- KTA1: null, systematic mutation set, small defect in vacuolar fragmentation PMID:23383298
- NPC2: null, systematic mutation set, small defect in vacuolar fragmentation PMID:23383298
- MRX14: null, systematic mutation set, small defect in vacuolar fragmentation PMID:23383298
- DOM34: null, systematic mutation set, small defect in vacuolar fragmentation PMID:23383298
- RPL20B: null, systematic mutation set, small defect in vacuolar fragmentation PMID:23383298
- TIF4632: null, systematic mutation set, small defect in vacuolar fragmentation PMID:23383298
- HER1: null, systematic mutation set, small defect in vacuolar fragmentation PMID:23383298
- ERG5: null, systematic mutation set, small defect in vacuolar fragmentation PMID:23383298
- BUD9: null, systematic mutation set, small defect in vacuolar fragmentation PMID:23383298
- YGR126W: null, systematic mutation set, small defect in vacuolar fragmentation PMID:23383298
- YOR121C: null, systematic mutation set, small defect in vacuolar fragmentation PMID:23383298
- LDO16: null, systematic mutation set, small defect in vacuolar fragmentation PMID:23383298
- MDS3: null, systematic mutation set, small defect in vacuolar fragmentation PMID:23383298
- VPS9: null, systematic mutation set, very strong defect in vacuolar fragmentation PMID:23383298
- CYB2: null, systematic mutation set, small defect in vacuolar fragmentation PMID:23383298
- RAD17: null, systematic mutation set, small defect in vacuolar fragmentation PMID:23383298
- GTT3 (Gtt3p): null, systematic mutation set, small defect in vacuolar fragmentation PMID:23383298
- YOR105W: null, systematic mutation set, small defect in vacuolar fragmentation PMID:23383298
- NPT1: null, systematic mutation set, small defect in vacuolar fragmentation PMID:23383298
- GUP2: null, systematic mutation set, small defect in vacuolar fragmentation PMID:23383298
- INP54: null, systematic mutation set, small defect in vacuolar fragmentation PMID:23383298
- ATP4: null, systematic mutation set, small defect in vacuolar fragmentation PMID:23383298
- WTM1: null, systematic mutation set, small defect in vacuolar fragmentation PMID:23383298
- EHT1: null, systematic mutation set, small defect in vacuolar fragmentation PMID:23383298
- DAT1: null, systematic mutation set, small defect in vacuolar fragmentation PMID:23383298
- MSR1: null, systematic mutation set, very strong defect in vacuolar fragmentation PMID:23383298
- NOP12: null, systematic mutation set, small defect in vacuolar fragmentation PMID:23383298
- MDM20: null, systematic mutation set, small defect in vacuolar fragmentation PMID:23383298
- MSS2: null, systematic mutation set, small defect in vacuolar fragmentation PMID:23383298
- SSK2: null, systematic mutation set, small defect in vacuolar fragmentation PMID:23383298
- SNF8 (ESCRT-II subunit protein SNF8): null, systematic mutation set, strong defect in vacuolar fragmentation PMID:23383298
- CUP2: null, systematic mutation set, small defect in vacuolar fragmentation PMID:23383298
- YDR029W: null, systematic mutation set, small defect in vacuolar fragmentation PMID:23383298
- YAL042C-A: null, systematic mutation set, small defect in vacuolar fragmentation PMID:23383298
- FUR4: null, systematic mutation set, small defect in vacuolar fragmentation PMID:23383298
- OST6: null, systematic mutation set, small defect in vacuolar fragmentation PMID:23383298
- MRPL40: null, systematic mutation set, small defect in vacuolar fragmentation PMID:23383298
- DEF1: null, systematic mutation set, small defect in vacuolar fragmentation PMID:23383298
- SRL1: null, systematic mutation set, small defect in vacuolar fragmentation PMID:23383298
- VAB2: null, systematic mutation set, small defect in vacuolar fragmentation PMID:23383298
- CYM1: null, systematic mutation set, small defect in vacuolar fragmentation PMID:23383298
- MTC7: null, systematic mutation set, small defect in vacuolar fragmentation PMID:23383298
- UBP3: null, systematic mutation set, small defect in vacuolar fragmentation PMID:23383298
- ASC1 (40S ribosomal protein RACK1 ASC1): null, systematic mutation set, small defect in vacuolar fragmentation PMID:23383298
- STP1: null, systematic mutation set, small defect in vacuolar fragmentation PMID:23383298
- TPH3: null, systematic mutation set, small defect in vacuolar fragmentation PMID:23383298
- YGR067C (uncharacterized protein): null, systematic mutation set, small defect in vacuolar fragmentation PMID:23383298
- GCN3: null, systematic mutation set, small defect in vacuolar fragmentation PMID:23383298
- YMR027W: null, systematic mutation set, small defect in vacuolar fragmentation PMID:23383298
- AVT1: null, systematic mutation set, moderate defect in vacuolar fragmentation PMID:23383298
- YKR070W: null, systematic mutation set, small defect in vacuolar fragmentation PMID:23383298
- ADE12: null, systematic mutation set, small defect in vacuolar fragmentation PMID:23383298
- MRT4: null, systematic mutation set, small defect in vacuolar fragmentation PMID:23383298
- MRPL8: null, systematic mutation set, small defect in vacuolar fragmentation PMID:23383298
- RDS2: null, systematic mutation set, small defect in vacuolar fragmentation PMID:23383298
- STP22: null, systematic mutation set, small defect in vacuolar fragmentation PMID:23383298
- VPS38: null, classical genetics, hypertonic shock, Reduced hypertonically induced vacuole fragmentation PMID:22787281; null, systematic mutation set, very strong defect in vacuolar fragmentation PMID:23383298
- RMD1: null, systematic mutation set, small defect in vacuolar fragmentation PMID:23383298
- ENO1: null, systematic mutation set, small defect in vacuolar fragmentation PMID:23383298
- YLR297W: null, systematic mutation set, small defect in vacuolar fragmentation PMID:23383298
- CIS1: null, systematic mutation set, small defect in vacuolar fragmentation PMID:23383298
- RPL2A: null, systematic mutation set, small defect in vacuolar fragmentation PMID:23383298
- ATP2: null, systematic mutation set, small defect in vacuolar fragmentation PMID:23383298
- YGL024W: null, systematic mutation set, small defect in vacuolar fragmentation PMID:23383298
- MED2: null, systematic mutation set, small defect in vacuolar fragmentation PMID:23383298
- ADE3: null, systematic mutation set, small defect in vacuolar fragmentation PMID:23383298
- DSE2: null, systematic mutation set, small defect in vacuolar fragmentation PMID:23383298
- AMD1: null, systematic mutation set, small defect in vacuolar fragmentation PMID:23383298
- SWA2: null, systematic mutation set, small defect in vacuolar fragmentation PMID:23383298
- MDM10 (Mdm10p): null, systematic mutation set, small defect in vacuolar fragmentation PMID:23383298
- PHO85: null, systematic mutation set, moderate defect in vacuolar fragmentation PMID:23383298
- PPM2: null, systematic mutation set, small defect in vacuolar fragmentation PMID:23383298
- THP1: null, systematic mutation set, small defect in vacuolar fragmentation PMID:23383298
- YPL257W: null, systematic mutation set, small defect in vacuolar fragmentation PMID:23383298
- PLB2: null, systematic mutation set, strong defect in vacuolar fragmentation PMID:23383298
- SAE3: null, systematic mutation set, small defect in vacuolar fragmentation PMID:23383298
- MSY1: null, systematic mutation set, small defect in vacuolar fragmentation PMID:23383298
- DOG1: null, systematic mutation set, small defect in vacuolar fragmentation PMID:23383298
- BOI2: null, systematic mutation set, small defect in vacuolar fragmentation PMID:23383298
- SFA1: null, systematic mutation set, small defect in vacuolar fragmentation PMID:23383298
- EDC1 (Edc1p): null, systematic mutation set, small defect in vacuolar fragmentation PMID:23383298
- MIC60: null, systematic mutation set, small defect in vacuolar fragmentation PMID:23383298
- LRO1: null, systematic mutation set, small defect in vacuolar fragmentation PMID:23383298
- HEK2 (Hek2p): null, systematic mutation set, strong defect in vacuolar fragmentation PMID:23383298
- SET6: null, systematic mutation set, small defect in vacuolar fragmentation PMID:23383298
- LDS2: null, systematic mutation set, small defect in vacuolar fragmentation PMID:23383298
- PCL6: null, systematic mutation set, small defect in vacuolar fragmentation PMID:23383298
- MAD1: null, systematic mutation set, small defect in vacuolar fragmentation PMID:23383298
- IPT1: null, systematic mutation set, small defect in vacuolar fragmentation PMID:23383298
- YCR087C-A: null, systematic mutation set, small defect in vacuolar fragmentation PMID:23383298
- NUP133: null, systematic mutation set, very strong defect in vacuolar fragmentation PMID:23383298
- CKI1: null, systematic mutation set, small defect in vacuolar fragmentation PMID:23383298
- DCI1 (putative dodecenoyl-CoA isomerase DCI1): null, systematic mutation set, small defect in vacuolar fragmentation PMID:23383298
- LYS14 (Lys14p): null, systematic mutation set, small defect in vacuolar fragmentation PMID:23383298
- YBR113W: null, systematic mutation set, small defect in vacuolar fragmentation PMID:23383298
- ARG82: null, systematic mutation set, small defect in vacuolar fragmentation PMID:23383298
- BUL1: null, systematic mutation set, small defect in vacuolar fragmentation PMID:23383298
- PDR11: null, systematic mutation set, strong defect in vacuolar fragmentation PMID:23383298
- SPC2: null, systematic mutation set, moderate defect in vacuolar fragmentation PMID:23383298
- GFD2: null, systematic mutation set, small defect in vacuolar fragmentation PMID:23383298
- HUA2 (Hua2p): null, systematic mutation set, small defect in vacuolar fragmentation PMID:23383298
- SSP1 (Ssp1p): null, systematic mutation set, small defect in vacuolar fragmentation PMID:23383298
- SUE1: null, systematic mutation set, small defect in vacuolar fragmentation PMID:23383298
- HOP2: null, systematic mutation set, small defect in vacuolar fragmentation PMID:23383298
- FMP40: null, systematic mutation set, small defect in vacuolar fragmentation PMID:23383298
- UBP5: null, systematic mutation set, small defect in vacuolar fragmentation PMID:23383298
- MBP1: null, systematic mutation set, strong defect in vacuolar fragmentation PMID:23383298
- MAM3: null, systematic mutation set, small defect in vacuolar fragmentation PMID:23383298
- YME2 (Yme2p): null, systematic mutation set, moderate defect in vacuolar fragmentation PMID:23383298
- IRC4: null, systematic mutation set, small defect in vacuolar fragmentation PMID:23383298
- UGA1 (4-aminobutyrate transaminase): null, systematic mutation set, small defect in vacuolar fragmentation PMID:23383298
- CST6: null, systematic mutation set, small defect in vacuolar fragmentation PMID:23383298
- CYS4: null, systematic mutation set, moderate defect in vacuolar fragmentation PMID:23383298
- RAM1: null, systematic mutation set, moderate defect in vacuolar fragmentation PMID:23383298
- SLX8: null, systematic mutation set, small defect in vacuolar fragmentation PMID:23383298
- MRPS8: null, systematic mutation set, strong defect in vacuolar fragmentation PMID:23383298
- EMI2: null, systematic mutation set, small defect in vacuolar fragmentation PMID:23383298
- WHI3: null, systematic mutation set, moderate defect in vacuolar fragmentation PMID:23383298
- VHR1: null, systematic mutation set, small defect in vacuolar fragmentation PMID:23383298
- VPS33: null, systematic mutation set, strong defect in vacuolar fragmentation PMID:23383298
- NYV1: null, systematic mutation set, small defect in vacuolar fragmentation PMID:23383298
- MIG2 (Mig2p): null, systematic mutation set, moderate defect in vacuolar fragmentation PMID:23383298
- AIM39: null, systematic mutation set, small defect in vacuolar fragmentation PMID:23383298
- RDI1: null, systematic mutation set, small defect in vacuolar fragmentation PMID:23383298
- EPT1 (bifunctional diacylglycerol cholinephosphotransferase/ethanolaminephosphotransferase): null, systematic mutation set, small defect in vacuolar fragmentation PMID:23383298
- PRM7: null, systematic mutation set, small defect in vacuolar fragmentation PMID:23383298
- PYK2 (pyruvate kinase PYK2): null, systematic mutation set, small defect in vacuolar fragmentation PMID:23383298
- SYT1: null, systematic mutation set, small defect in vacuolar fragmentation PMID:23383298
- DJP1: null, systematic mutation set, small defect in vacuolar fragmentation PMID:23383298
- TNA1: null, systematic mutation set, small defect in vacuolar fragmentation PMID:23383298
- TPC1: null, systematic mutation set, small defect in vacuolar fragmentation PMID:23383298
- SPG1: null, systematic mutation set, small defect in vacuolar fragmentation PMID:23383298
- YPL088W: null, systematic mutation set, small defect in vacuolar fragmentation PMID:23383298
- PRM8: null, systematic mutation set, small defect in vacuolar fragmentation PMID:23383298
- YML003W (uncharacterized protein): null, systematic mutation set, small defect in vacuolar fragmentation PMID:23383298
- HIS5: null, systematic mutation set, small defect in vacuolar fragmentation PMID:23383298
- ERG2 (C-8 sterol isomerase ERG2): null, systematic mutation set, small defect in vacuolar fragmentation PMID:23383298
- LDB17: null, systematic mutation set, small defect in vacuolar fragmentation PMID:23383298
- CCS1: null, systematic mutation set, small defect in vacuolar fragmentation PMID:23383298
- TPM2: null, systematic mutation set, small defect in vacuolar fragmentation PMID:23383298

Phenotype: vacuolar morphology: abnormal (sodium chloride)
Parent terms: is a vacuolar morphology: abnormal
